Organism: Homo sapiens
Source: miEAA, miRPathDB GO Molecular function mature

microRNAs (1):
hsa-miR-4639-5p

microRNA set: ubiquitin-protein transferase activator activity
